Organism: Homo sapiens
Source: Enrichr library Reactome 2022
Set type: genes taking part in a curated pathway
Resource: https://reactome.org/download-data

Genes (9):
GRB2, PIGU, GGA3, RNMT, CRKL, ARF6, CRK, SOS1, RAB4A

Gene list: MET Receptor Recycling R-HSA-8875656
